Organism: Homo sapiens
Source: miEAA, HMDD precursor

microRNAs (49):
hsa-mir-146b, hsa-mir-20b, hsa-mir-144, hsa-mir-30b, hsa-mir-141, hsa-mir-195, hsa-mir-423, hsa-mir-198, hsa-mir-143, hsa-mir-106a, hsa-mir-221, hsa-mir-96, hsa-mir-429, hsa-mir-374a, hsa-mir-34a, hsa-mir-126, hsa-mir-499a, hsa-mir-217, hsa-mir-140, hsa-mir-625, hsa-mir-491, hsa-let-7i, hsa-mir-328, hsa-let-7g, hsa-mir-148a,
hsa-mir-34c, hsa-mir-503, hsa-mir-183, hsa-mir-93, hsa-mir-204, hsa-mir-205, hsa-mir-31, hsa-mir-193b, hsa-mir-375, hsa-mir-197, hsa-mir-21, hsa-mir-122, hsa-mir-212, hsa-mir-1207, hsa-mir-542, hsa-mir-451a, hsa-mir-200a, hsa-mir-340, hsa-mir-145, hsa-mir-34b, hsa-mir-506, hsa-mir-193a, hsa-mir-203a, hsa-mir-200c

microRNA set: Carcinoma, Esophageal
